Organism: Mus musculus
Source: Gene Ontology annotations
Aspect: biological process
Evidence codes: IDA direct assay; IEA electronic annotation; IGI genetic interaction; IMP mutant phenotype; ISO sequence orthology

Genes annotated directly (13):
- Kndc1 (kinase non-catalytic C-lobe domain (KIND) containing 1): acts upstream of or within, IMP PMID:17984326
- Ophn1 (oligophrenin 1): involved in, IEA; ISO
- Grid2 (glutamate receptor, ionotropic, delta 2): involved in, IGI with Cbln1 PMID:20537373
- Igsf3 (immunoglobulin superfamily, member 3): acts upstream of or within, IMP PMID:27328461
- Ccdc134 (coiled-coil domain containing 134): acts upstream of or within, IMP PMID:34382738
- Ulk1 (unc-51 like kinase 1): acts upstream of or within, IMP (occurs in cerebellum; results in acquisition of features of granule cell) PMID:10624947
- Cbln1 (cerebellin 1 precursor protein): involved in, IGI with Grid2 PMID:20537373
- Wnt7a (WNT family member 7A): acts upstream of or within, IDA (occurs in cerebellum; results in acquisition of features of granule cell) PMID:9405095
- Nrxn1 (neurexin I): involved in, IGI with Grid2, Cbln1 PMID:20537373
- Prox1 (prospero homeobox 1): involved in, IMP PMID:20808958
- Nfix (nuclear factor I/X): acts upstream of or within, IMP PMID:21800304 | involved in, IMP PMID:23042739
- Atp2b2 (ATPase, Ca++ transporting, plasma membrane 2): acts upstream of or within, IMP (occurs in cerebellum; results in acquisition of features of granule cell) PMID:9668038
- Nav2 (neuron navigator 2): involved in, IMP PMID:21419114

GO term: cerebellar granule cell differentiation
The process in which neuroblasts acquire specialized structural and/or functional features that characterize the mature cerebellar granule cell. Differentiation includes the processes involved in commitment of a neuroblast to a granule cell fate. A granule cell is a glutamatergic interneuron found in the cerebellar cortex.
Identifier: GO:0021707
Parent terms: is a cell differentiation in hindbrain; is a central nervous system neuron differentiation; is a glutamatergic neuron differentiation; part of cerebellar granular layer formation
